Gene list: Signaling By FGFR4 R-HSA-5654743
Species: Homo sapiens
Database: Enrichr library Reactome 2022
Set type: genes taking part in a curated pathway
Resource: https://reactome.org/download-data

Genes (40):
FGF13, FGF18, BRAF, PTPN11, FGF16, FRS3, NRAS, PPP2R1A, FGF8, PPP2CA, FGF9, SRC, CBL, PIK3R1, FGFR4, MAPK3, KLB, FGF20, PPP2CB, MAPK1, PLCG1, SHC1, HRAS, PIGU, FGF17,
FGF6, FGF4, RPS27A, MKNK1, UBB, SPRY2, FRS2, PIK3CA, FGF23, UBA52, UBC, SOS1, FGF19, FGF1, GRB2
